Gene set: melanocyte differentiation
Species: Homo sapiens
Database: Harmonizome dataset GO Biological Process Annotations 2025
Description: The process in which a relatively unspecialized cell acquires specialized features of a melanocyte. (Gene Ontology, GO_0030318)
Link: http://amigo.geneontology.org/amigo/term/GO:0030318
Set type: biological process
Association: gene-biological process associations from curated gene annotations
Measurement: association by literature curation

Genes (11):
MITF TYRP1 ENPP1 OR51E2 CITED1 LRMDA MEF2C OCA2 MREG USP13 KIT
